Organism: Xenopus laevis
Source: Gene Ontology annotations
Aspect: molecular function
Evidence codes: IEA electronic annotation; ISS sequence or structural similarity

Genes annotated directly (4):
- golph3l.L (golgi phosphoprotein 3-like L homeolog): enables, IEA; ISS
- golph3l.S (golgi phosphoprotein 3-like S homeolog): enables, IEA; ISS
- sap30l.L (SAP30-like L homeolog): enables, ISS
- sap30l.S (SAP30-like S homeolog): enables, ISS

Genes annotated directly: enables, IEA (5):
arfip2.L, arfip1.S, golph3.S, golph3.L, arfip1.L

GO term: phosphatidylinositol-4-phosphate binding
Binding to phosphatidylinositol-4-phosphate, a derivative of phosphatidylinositol in which the inositol ring is phosphorylated at the 4' position.
Identifier: GO:0070273
Parent terms: is a anion binding; is a phosphatidylinositol phosphate binding
